Set: crystal
Species: Homo sapiens
Database: Harmonizome dataset GeneRIF Biological Term Annotations
Set type: biological term
Association: gene-biological term associations from literature-supported statements describing functions of genes
Measurement: association by literature curation

Genes (1250):
AADAT, ABCB1, ABCC1, ABL1, ACACB, ACD, ACE, ACE2, ACHE, ACKR1, ACMSD, ACOT13, ACOT2, ACP1, ACP5, ACSM2A, ACTN3, ACTN4, ACVR1, ACVR2A, ACVR2B, ADA2, ADAM33, ADAMTS1, ADAMTS13,
ADAMTS4, ADAMTS5, ADCY10, ADIPOQ, ADORA1, ADORA2A, ADPRH, ADRB2, AGER, AGO1, AGO2, AGT, AGXT, AIM2, AK4, AK6, AKR1B1, AKR1C3, AKR1D1, ALB, ALDH1B1, ALK, ALKBH2, ALOX15B, ALOX5,
ALOX5AP, ALPL, ALPP, AMBP, AMD1, AMELX, AMY1A, ANAPC7, ANGPT1, ANKH, ANKS3, ANKS6, ANP32E, ANPEP, ANTXR1, ANTXR2, AP1G1, APBB1, APC, APEX1, APOA1, APOBEC2, APOBEC3C, APOBEC3G, APOM,
APP, APPL1, AQP4, AQP8, AR, ARF1, ARF6, ARG1, ARHGAP21, ARHGEF25, ARL2, ARL2BP, ARL5A, ARNT, ARTN, ASB9, ASF1A, ASH2L, ASMT, ATAT1, ATG4B, ATIC, ATP6AP2, ATRIP, ATXN3,
AURKA, AVPR2, AXIN1, AXL, B2M, BACE1, BACE2, BACH2, BAIAP2, BAK1, BCAR1, BCHE, BCL2A1, BCL2L11, BCL2L2, BCL6, BCR, BIN1, BIRC3, BMP1, BMP2, BMP6, BMP7, BMPR1A, BRAT1,
BRCA1, BRCA2, BRD2, BRD4, BRIP1, BSG, BST1, BTG2, BTK, BTLA, BUB1B, C11orf68, C1QTNF5, C3, C5, C6, C8A, C8G, CA2, CA6, CA8, CABIN1, CACNA1C, CALB1, CALM1,
CALR, CAMK2B, CAMK2D, CAMP, CAPS, CARD11, CARD19, CARD8, CASC3, CASP1, CASP3, CASP6, CASP7, CASR, CBLIF, CBX1, CCL20, CCL3, CCL4, CCNB1, CCNC, CCND1, CCNE1, CCR5, CD14,
CD1B, CD1D, CD207, CD209, CD38, CD3D, CD3E, CD4, CD44, CDC20, CDK2, CDK4, CDK6, CDK7, CDK8, CELF1, CEMP1, CENPA, CENPB, CENPE, CEP43, CEP55, CERT1, CES1, CETN2,
CFB, CFD, CFH, CFL1, CGAS, CHIA, CISD1, CKB, CKM, CLC, CLCN4, CLEC1B, CLEC4M, CLEC5A, CLIC2, CLIP1, CNDP2, CNOT1, CNOT9, CNP, COG4, COL10A1, COL15A1, COL18A1, COL9A1,
COMP, COMT, CPA2, CPA4, CPB2, CPLX1, CPM, CPN1, CPSF3, CPSF6, CR2, CRADD, CRBN, CRH, CRHR1, CRISP3, CRYBB1, CRYGD, CSF1, CSF1R, CSF3, CSF3R, CSH1, CSNK2A1, CSNK2A2,
CSNK2B, CST3, CSTA, CTBP1, CTBP2, CTDSP1, CTNNB1, CTNNBIP1, CTNNBL1, CTNND1, CTSE, CTSK, CTSS, CUBN, CUL1, CUL3, CUL5, CX3CL1, CXADR, CXCR2, CXCR4, CYB5B, CYB5R3, CYGB, CYLD,
CYP11A1, CYP17A1, CYP19A1, CYP2C9, CYP2D6, CYP3A4, DAAM1, DAO, DARS1, DAXX, DBI, DCAF1, DCD, DCK, DCPS, DDB1, DDR1, DDX19B, DDX6, DEFA1, DEFA4, DEFA5, DEFA6, DENND5A, DHFR,
DHPS, DHX9, DKK1, DLG1, DMPK, DNAJB1, DNAJC3, DNM1, DNM1L, DNPEP, DOK7, DPEP1, DPF2, DPP4, DRD3, DST, DSTN, DTX3L, DUSP10, DUSP13B, DUSP14, DUSP15, DUSP18, DUSP19, DUSP22,
DUSP26, DUSP4, DUSP5, DUSP9, DUT, DYNLRB1, DYSF, ECE1, EEA1, EEF1A1, EEF1A2, EFNA1, EFNA2, EFNB2, EFNB3, EGFR, EGLN1, EIF2B1, EIF2B5, EIF2S1, EIF4A3, EIF4E, EIF4G2, EIF5A, ELK4,
ELOB, ELOC, EME1, EML1, EMSY, ENO1, ENO2, ENOPH1, ENOSF1, ENPP2, EP300, EPAS1, EPHA1, EPHB2, EPHB4, EPS8, ERAP1, ERBB2, ERBB4, ERCC3, ERI1, ERP44, ERRFI1, ERVFRD-1, ESR1,
ESR2, ESRRA, ESRRG, ESYT2, ETFA, F10, F11, F11R, F13A1, F2, F2R, F5, F9, FAAP24, FADD, FAF1, FAIM, FAN1, FAS, FASN, FBXL3, FBXO7, FCAR, FCER1A, FCER2,
FCGRT, FCN1, FDPS, FDX1, FEN1, FFAR1, FGF1, FGF12, FGF19, FGFR1, FGFR2, FGFR3, FH, FKBP14, FKBP4, FLNA, FLNB, FLNC, FLT1, FMO3, FMR1, FN1, FOLH1, FOLR1, FOS,
FOXP2, FSHR, FTH1, FTO, FURIN, FUS, GALE, GARS1, GAS6, GBA3, GBP1, GC, GCGR, GCHFR, GCK, GCKR, GCNT1, GDF5, GEMIN2, GET4, GFRA3, GGA1, GGA3, GGPS1, GIMAP7,
GLB1, GLIPR1, GLP1R, GLRX5, GLS, GLTP, GLUL, GM2AP1, GMEB1, GMNN, GMPR2, GNAQ, GNE, GNLY, GNPNAT1, GOLGA4, GOPC, GP1BA, GP6, GPC1, GPHN, GPI, GPX4, GRB2, GSK3B,
GSKIP, GSN, GSPT1, GSTA1, GSTK1, GSTO1, GSTO2, GUCA1C, GZMH, GZMK, H2AX, H3-4, H3C15, H4C16, HARS1, HBA1, HBA2, HBE1, HBS1L, HDAC4, HDAC7, HDAC8, HDAC9, HDC, HEXA,
HEXB, HGF, HHIP, HIF1A, HINT1, HINT2, HIP1, HJURP, HLA-B, HLA-DPA1, HLA-DPB1, HLA-DQB1, HLA-DRB1, HLA-E, HLA-G, HMGCL, HMGCS1, HMGCS2, HMOX1, HMOX2, HNF4A, HOGA1, HPGDS, HRAS, HRH1,
HSBP1, HSD11B1, HSD17B10, HSD17B14, HSD17B4, HSPA4, HSPB6, HTR1B, HTR2B, HTR4, HTRA1, HTRA2, HYAL1, IBSP, IDO1, IFI16, IFIH1, IFIT1, IFIT5, IFNA2, IFNAR1, IFNL1, IFNL3, IFNLR1, IFNW1,
IGF1R, IGF2R, IGHE, IGK, IGKC, IGKV2-26, IGL, IL17A, IL17F, IL17RA, IL19, IL1B, IL1R1, IL1RAPL1, IL2, IL20RB, IL21, IL21R, IL22, IL22RA1, IL22RA2, IL23A, IL2RA, IL2RB, IL2RG,
IL33, IL33R, IL5, IL5RA, IL6, IL6R, IL6ST, ILK, IMPA2, ING4, INS, INSR, IQGAP1, IRAK2, IRAK4, ISG15, ITGA1, ITGA5, ITGB1, ITGB3, ITPKA, JAK2, JAK3, JUND, KARS1,
KAT2A, KCNJ6, KCNK1, KCNK10, KCNK4, KCNMA1, KDM1A, KDM4A, KDM5B, KDM8, KEAP1, KIF11, KIR2DS2, KLHDC1, KLHL11, KLK3, KLKB1, KLRC1, KLRD1, KLRG1, KMT2A, KMT5A, KMT5B, KMT5C, KNL1,
KPNB1, KRIT1, LAMA2, LAMP3, LANCL1, LARS1, LCMT1, LCMT2, LDLR, LDLRAP1, LGALS1, LGALS3, LGALS7, LGALS8, LGALS9, LGALSL, LIG1, LIG4, LILRA2, LILRB1, LILRB2, LILRB4, LMAN1, LMNA, LMNB1,
LPAR2, LRBA, LRP5, LRP6, LSS, LTC4S, LTF, LY96, LYN, MAD2L2, MADCAM1, MAGOH, MALT1, MAML1, MAOA, MAOB, MAP1LC3A, MAP1LC3B, MAP2K4, MAP2K6, MAPK1, MAPK14, MAPKAPK2, MAPKAPK3, MAPRE2,
MBD4, MCFD2, MCL1, MCPH1, MDC1, MDM2, MDM4, MECR, MEF2B, MEFV, MEN1, MET, MGAM, MICA, MLANA, MLF1, MMP1, MMP10, MMP12, MMP13, MMP2, MMP20, MMP9, MMUT, MPHOSPH8,
MPST, MPZ, MSMB, MTERF1, MTERF4, MTMR2, MTRR, MUS81, MVB12B, MX1, MYD88, MYH7, MYO5A, MYO5B, NACC1, NAMPT, NAT1, NCAM2, NCBP1, NCBP2, NCOA2, NCOR1, NCOR2, NCR1, NCR2,
NDC80, NEDD4L, NEDD8, NEWENTRY, NF2, NFASC, NFATC1, NFE2L2, NFYA, NFYB, NFYC, NGB, NGF, NHERF1, NHERF2, NKX2-5, NLRP1, NLRP3, NME1, NMNAT1, NMRK1, NOD1, NOG, NONO, NOS2,
NOTCH1, NPM1, NPM2, NQO2, NR0B2, NR1D1, NR1H2, NR1I2, NR3C1, NR3C2, NR4A2, NSUN4, NT5C2, NT5E, NTF3, NTNG2, NTRK1, NTRK2, NUDT2, NUDT21, NUDT5, NUDT9, NUP107, NUP133, NUP98,
NXF1, OC90, OCLN, OGG1, OGT, OPRD1, OPRK1, OPRL1, OPRM1, OPTN, ORM1, OTOL1, OTUB1, OTUB2, OTULIN, OXCT1, OXSR1, P2RY12, P4HB, P4HTM, PABPC1, PACSIN1, PADI4, PAH, PAIP1,
PAK1, PALS1, PAPSS1, PARD6A, PARK7, PARN, PARP1, PARP2, PAX3, PC, PCBP2, PCK1, PCMT1, PCNA, PCSK9, PCTP, PCYT1B, PDCD10, PDCD6IP, PDCL2, PDE2A, PDE4B, PDE4D, PDE5A, PDE6G,
PDE7A, PDE8A, PDK1, PDK3, PDPK1, PDX1, PDXK, PEX19, PEX3, PGF, PGLYRP1, PHF2, PHF20, PHGDH, PIAS2, PIK3R2, PIM1, PIN1, PKD1, PKD2, PKLR, PKP1, PLA2G10, PLA2G2A, PLA2G7,
PLAAT3, PLAU, PLAUR, PLEC, PLEKHB2, PLK1, PLK2, PLXNB1, PMVK, PNMT, PNP, POLD2, POLD3, POLG, POLH, POLI, POLL, POLR2E, POLR3C, PON1, POR, POT1, POU2F1, POU6F1, PPARA,
PPARG, PPARGC1A, PPFIBP2, PPIA, PPID, PPP1CC, PPP1R13L, PPP3CA, PPT1, PPT2, PPWD1, PRDX1, PRDX4, PRDX5, PRKAA2, PRKACA, PRKAR2A, PRKCE, PRKCI, PRKDC, PRKG1, PRKG2, PRMT3, PRNP, PRPF8,
PRPS1, PRSS3, PSAP, PSPC1, PSPH, PTH1R, PTHLH, PTK2, PTPA, PTPN1, PTPN13, PTPN14, PTPN6, PTPRC, PTPRG, PTPRK, PTPRM, PTPRQ, PTRH1, PUS10, PVR, PXN, PYDC1, QPRT, QSOX1,
RAB11A, RAB11B, RAB11FIP3, RAB1A, RAB1B, RAB25, RAB27A, RAB28, RAB2A, RAB43, RAB5A, RAB6A, RAB6C, RAB7A, RABGEF1, RACGAP1, RACK1, RAD51, RAD52, RAE1, RAF1, RALA, RAMP1, RAN, RANBP3,
RANGAP1, RAP1A, RAPH1, RARB, RARG, RARS1, RASSF5, RB1, RBBP9, RBM17, RBM8A, RBPJ, RBX1, RCOR1, RECQL, RET, REV1, REV3L, RGN, RHOA, RHOQ, RHOXF2, RIGI, RILP, RIOX1,
RMI1, RMI2, RN7SL1, RNASE1, RNASE2, RNASEH1, RNASEL, RNF31, RNH1, ROBO1, ROCK1, ROCK2, RORC, RPL10, RPL30, RPL7A, RPS6KA1, RPS6KB1, RPSAP11, RRAD, RRM2, RRM2B, RSPO1, RUVBL1, RUVBL2,
RXRA, S100A13, S100A3, S100A4, S100A7A, S100A9, SAMHD1, SATB1, SCLY, SCML2, SDSL, SEC13, SEC14L2, SEC22A, SEM1, SEMA4D, SENP1, SEPSECS, SEPTIN2, SEPTIN6, SEPTIN7, SERPINA1, SERPINA6, SERPINB1, SERPIND1,
SERPINE1, SERPINE2, SERPING1, SETD7, SFN, SGK1, SH2D1A, SHARPIN, SHBG, SIGLEC7, SIRPG, SIRT1, SIRT6, SKI, SKP2, SLAMF6, SLBP, SLC2A1, SLC2A4, SLC4A1, SLIT2, SMAD2, SMAD4, SMAD5, SMO,
SMURF2, SMYD2, SNAI1, SNCA, SNUPN, SNX9, SOCS2, SOD1, SOD3, SOS1, SPAST, SPDEF, SPINT1, SPON1, SPOP, SPP1, SPTBN2, SRA1, SRC, SREBF2, SRF, SRP19, SRP54, SRP68, SRXN1,
SSB, SSPN, SSU72, ST14, STAMBP, STEAP3, STING1, STK24, STK26, SULT1A1, SULT1B1, SULT1C2, SULT1E1, SULT2A1, SULT2B1, SUMO3, SUN2, SUPT4H1, SUPT5H, SV2C, SYMPK, SYNE1, SYNE2, TAB2, TAF12,
TAF4, TAGLN, TAMALIN, TARBP1, TBC1D1, TBC1D14, TBC1D22A, TBC1D4, TBK1, TBX5, TCAP, TCERG1, TCF7L2, TDG, TDP1, TEK, TERF1, TERF2, TET2, TF, TFAM, TFF1, TGFB1, TGFB3, TGFBR2,
TGM2, TGM3, TGS1, THBS1, THBS2, THOP1, THRB, TIMM10, TIMM9, TK1, TKT, TLE1, TLL1, TLL2, TLN1, TLR2, TLR3, TLR6, TLR8, TNF, TNFAIP3, TNFRSF10B, TNFRSF13C, TNFRSF14, TNFRSF6B,
TNFSF10, TNFSF11, TNFSF13B, TNFSF15, TNK2, TNKS, TNKS2, TNNC1, TNNI3, TNPO1, TNRC6C, TOP1, TOPBP1, TP53, TP53BP1, TP63, TP73, TPH1, TPP1, TPSAB1, TPST2, TRAF1, TRAF2, TRAF3, TRAF4,
TRAF6, TRAPPC3, TRB, TREM1, TRIM72, TRNT1, TSG101, TSHR, TTC1, TTN, TTPA, TTR, TUB, TUBG1, TXN, TXNDC17, TXNDC5, TXNIP, TXNL4B, TXNRD1, TYK2, TYMP, TYMS, UBA3, UBD,
UBE2D1, UBE2D2, UBE2D3, UBE2E1, UBE2I, UBE2L3, UBE2M, UBE2N, UBE2V2, UBE3A, UCHL3, UCHL5, UGDH, UGP2, UGT2B7, UHRF1, UNC119, UNG, UPF1, UPF3B, USH1G, USP15, USP5, USP7, VCL,
VDAC1, VEGFB, VHL, VIM, VPS29, VPS35, VPS4B, VTN, VWF, WARS1, WDR5, WIF1, WRN, WWP1, XIAP, XPC, XPO1, XRCC4, XRCC5, YAP1, YWHAB, YWHAE, YWHAZ, ZBTB17, ZFP36L1
